# negative regulation of synaptic transmission, GABAergic

Organism: Drosophila melanogaster
Source: Gene Ontology annotations
Aspect: biological process
Evidence codes: IGI genetic interaction

Any process that stops, prevents, or reduces the frequency, rate or extent of GABAergic synaptic transmission, the process of communication from a neuron to another neuron across a synapse using the neurotransmitter gamma-aminobutyric acid (GABA).

Genes annotated directly (1):
- Fbxl4 (F box and leucine-rich-repeat gene 4): involved in, IGI with Rdl PMID:29174887

Identifier: GO:0032229
Synonyms: down regulation of synaptic transmission, GABAergic; down-regulation of synaptic transmission, GABAergic; downregulation of synaptic transmission, GABAergic
Parent terms: is a regulation of synaptic transmission, GABAergic; is a negative regulation of synaptic transmission
Regulates: negatively regulates synaptic transmission, GABAergic
